Organism: Mus musculus
Source: Gene Ontology annotations
Aspect: molecular function
Evidence codes: IDA direct assay; IEA electronic annotation; ISO sequence orthology; ISS sequence or structural similarity

Genes annotated directly (2):
- Gba2 (glucosidase beta 2): enables, IDA PMID:26724485; IEA
- Gba1 (glucosylceramidase beta 1): enables, ISS; IEA; ISO

GO term: steryl-beta-glucosidase activity
Catalysis of the reaction: cholesteryl-beta-D-glucoside + H2O = D-glucose + cholesterol.
Identifier: GO:0050295
Synonyms: steryl-b-glucosidase activity
Parent terms: is a beta-glucosidase activity
